Organism: Homo sapiens
Source: Harmonizome dataset Pathway Commons Protein-Protein Interactions
Set type: interacting protein
Association: protein-protein associations from low-throughput or high-throughput protein-protein interaction data
Measurement: association by data aggregation

Genes (100):
- RPL29 (ribosomal protein L29)
- SART3 (spliceosome associated factor 3, U4/U6 recycling protein)
- RPL23A (ribosomal protein L23a)
- RPS28 (ribosomal protein S28)
- RPL39L (ribosomal protein L39 like)
- CYREN (cell cycle regulator of NHEJ)
- EPB41L4A (erythrocyte membrane protein band 4.1 like 4A)
- SPRR4 (small proline rich protein 4)
- DENND6B (DENN domain containing 6B)
- SRSF5 (serine and arginine rich splicing factor 5)
- NOL7 (nucleolar protein 7)
- RABEPK (Rab9 effector protein with kelch motifs)
- EBAG9 (estrogen receptor binding site associated antigen 9)
- SPACA9 (sperm acrosome associated 9)
- GLIPR2 (GLI pathogenesis related 2)
- TERF1 (telomeric repeat binding factor 1)
- CNOT8 (CCR4-NOT transcription complex subunit 8)
- IFRD2 (interferon related developmental regulator 2)
- CCNG1 (cyclin G1)
- PPARG (peroxisome proliferator activated receptor gamma)
- SUPT16H (SPT16 homolog, facilitates chromatin remodeling subunit)
- TBC1D22B (TBC1 domain family member 22B)
- CALU (calumenin)
- C8orf33 (chromosome 8 open reading frame 33)
- PIN4 (peptidylprolyl cis/trans isomerase, NIMA-interacting 4)
- FOS (Fos proto-oncogene, AP-1 transcription factor subunit)
- AURKA (aurora kinase A)
- NOPCHAP1 (NOP protein chaperone 1)
- CSNK2A2 (casein kinase 2 alpha 2)
- HMGB2 (high mobility group box 2)
- TTLL7 (tubulin tyrosine ligase like 7)
- SRP19 (signal recognition particle 19)
- VCY (variable charge Y-linked)
- DNAJC8 (DnaJ heat shock protein family (Hsp40) member C8)
- SRSF9 (serine and arginine rich splicing factor 9)
- HYCC2 (hyccin PI4KA lipid kinase complex subunit 2)
- SPANXN4 (SPANX family member N4)
- DEXI (Dexi homolog)
- PRR15 (proline rich 15)
- FGF12 (fibroblast growth factor 12)
- PPP2R3B (protein phosphatase 2 regulatory subunit B''beta)
- PSMD4 (proteasome 26S subunit ubiquitin receptor, non-ATPase 4)
- DYNC1I1 (dynein cytoplasmic 1 intermediate chain 1)
- GARIN6 (golgi associated RAB2 interactor family member 6)
- RAD51AP1 (RAD51 associated protein 1)
- ZNF239 (zinc finger protein 239)
- NOP16 (NOP16 nucleolar protein)
- RPL22 (ribosomal protein L22)
- TRIM44 (TRIM family member 44)
- TMEM252 (transmembrane protein 252)
- MAPKAPK3 (MAPK activated protein kinase 3)
- HRAS (HRas proto-oncogene, GTPase)
- NCBP3 (nuclear cap binding subunit 3)
- CTTN (cortactin)
- GCC1 (GRIP and coiled-coil domain containing 1)
- ASXL1 (ASXL transcriptional regulator 1)
- KDM1A (lysine demethylase 1A)
- UBE2S (ubiquitin conjugating enzyme E2 S)
- NRF1 (nuclear respiratory factor 1)
- EIF1AY (eukaryotic translation initiation factor 1A Y-linked)
- MAP2 (microtubule associated protein 2)
- CCDC28A (coiled-coil domain containing 28A)
- CHMP6 (charged multivesicular body protein 6)
- PCLO (piccolo presynaptic cytomatrix protein)
- SUV39H1 (SUV39H1 histone lysine methyltransferase)
- IPPK (inositol-pentakisphosphate 2-kinase)
- SPC24 (SPC24 component of NDC80 kinetochore complex)
- VRK1 (VRK serine/threonine kinase 1)
- UBD (ubiquitin like modifier D)
- PDAP1 (PDGFA associated protein 1)
- CLIP4 (CAP-Gly domain containing linker protein family member 4)
- ANAPC15 (anaphase promoting complex subunit 15)
- TMA7 (translation machinery associated 7 homolog)
- WDR5 (WD repeat domain 5)
- KDM4D (lysine demethylase 4D)
- EHHADH (enoyl-CoA hydratase and 3-hydroxyacyl CoA dehydrogenase)
- SERTAD1 (SERTA domain containing 1)
- KLF3 (KLF transcription factor 3)
- KANSL2 (KAT8 regulatory NSL complex subunit 2)
- MSL3 (MSL complex subunit 3)
- DUX3 (double homeobox 3)
- C1orf35 (chromosome 1 open reading frame 35)
- DDX55 (DEAD-box helicase 55)
- C5orf22 (chromosome 5 open reading frame 22)
- HMGN3 (high mobility group nucleosomal binding domain 3)
- POLB (DNA polymerase beta)
- RPL30 (ribosomal protein L30)
- CCNB3 (cyclin B3)
- NOC2L (NOC2 like nucleolar associated transcriptional repressor)
- MAPK6 (mitogen-activated protein kinase 6)
- INTS3 (integrator complex subunit 3)
- JUN (Jun proto-oncogene, AP-1 transcription factor subunit)
- DRAP1 (DR1 associated protein 1)
- SLAIN2 (SLAIN family member 2)
- NR4A1 (nuclear receptor subfamily 4 group A member 1)
- UBC (ubiquitin C)
- ATP5F1C (ATP synthase F1 subunit gamma)
- AMMECR1L (AMMECR1 like)
- MAPKAPK5 (MAPK activated protein kinase 5)
- OTUD6B (OTU deubiquitinase 6B)

Set: ELOF1
elongation factor 1 homolog (S. cerevisiae).  (NCBI Entrez Gene Database, 84337)
Link: http://www.ncbi.nlm.nih.gov/gene/84337
